# hindbrain dura mater

Organism: Mus musculus
Source: Alliance of Genome Resources curated wild-type expression
Aspect: anatomical structure

Genes expressed here (2):
- Gpx7 (glutathione peroxidase 7): (TS23, RNA in situ) PMID:21267068
- Nppc (natriuretic peptide type C): (TS22, RNA in situ) PMID:15196958

Further genes annotated to more specific terms (1):
Zfp354c

Identifier: EMAPA:17785
Parent terms: is a brain dura mater; part of hindbrain meninges
Child terms with annotated genes: tentorium cerebelli (1)
